Organism: Homo sapiens
Source: Enrichr library PFOCR Pathways 2023
Set type: genes read from a pathway figure of a published paper
Resource: https://pfocr.wikipathways.org/

Genes (9):
- PTEN (phosphatase and tensin homolog)
- TRA (T cell receptor alpha locus)
- JUN (Jun proto-oncogene, AP-1 transcription factor subunit)
- AHR (aryl hydrocarbon receptor)
- PRKCA (protein kinase C alpha)
- AR (androgen receptor)
- ALCAM (activated leukocyte cell adhesion molecule)
- RELA (RELA proto-oncogene, NF-kB subunit)
- ELL (elongation factor for RNA polymerase II)

Gene set: PMC5143322 F1
Study: PMC5143322
